achondrogenesis type II
Mus musculus, Alliance of Genome Resources disease annotations

An achondrogenesis that has material basis in mutations in the COL2A1 gene which results in underdeveloped lungs, hydrops fetalis, a prominent forehead and abnormal ossification of the located in vertebral column or located in pelvis.

Identifier: DOID:0080056
Synonyms: ACG2; achondrogenesis, Langer-Saldino type; achondrogenesis type 2; achondrogenesis type 2 or hypochondrogenesis; chondrogenesis imperfecta; Langer-Saldino achondrogenesis
Parent terms: is a autosomal dominant disease; is a achondrogenesis; is a achondroplasia
Evidence codes: IEA electronic annotation; TAS traceable author statement

Associated genes (1):
- Col2a1 (collagen, type II, alpha 1): implicated, TAS (Col2a1<tm1Prc>) PMID:11680679 | implicated via orthology, IEA based on COL2A1 (Hsa)
